ENDOV (Homo sapiens): relations recorded in MSigDB transcription factor motif sets

ENDOV has its expression controlled by E4F1; ELK1; GABPA; GABPB2.